# respiratory burst after phagocytosis

Organism: Homo sapiens
Source: Harmonizome dataset GO Biological Process Annotations 2023
Set type: biological process
Association: gene-biological process associations from curated gene annotations
Measurement: association by literature curation

A phase of elevated metabolic activity, during which oxygen consumption increases, that occurs in neutrophils, monocytes, and macrophages shortly after phagocytosing material. An enhanced uptake of oxygen leads to the production, by an NADH dependent system, of hydrogen peroxide (H2O2), superoxide anions and hydroxyl radicals, which play a part in microbiocidal activity. (Gene Ontology, GO_0045728)

Genes (3):
- HCK (HCK proto-oncogene, Src family tyrosine kinase)
- CYBC1 (cytochrome b-245 chaperone 1)
- TREM2 (triggering receptor expressed on myeloid cells 2)

Link: http://amigo.geneontology.org/amigo/term/GO_0045728
